GO term: zinc ion import into secretory vesicle
Species: Mus musculus
Database: Gene Ontology annotations
Description: The directed import of zinc(2+) from the cytosol, across an organelle membrane, into a secretory vesicle.
Identifier: GO:0140914
Parent terms: is a zinc ion import into organelle
Child terms with annotated genes: zinc ion import into zymogen granule (1)
Aspect: biological process
Evidence codes: ISO sequence orthology

Genes annotated directly (1):
- Slc30a2 (solute carrier family 30 (zinc transporter), member 2): involved in, ISO
